# nuclear type mitochondrial complex I deficiency 33

Organism: Homo sapiens
Source: Rat Genome Database disease ontology annotations
Evidence codes: IAGP association of genotype and phenotype

A nuclear type mitochondrial complex I deficiency that has material basis in homozygous or compound heterozygous mutation in the NDUFA6 gene on chromosome 22q13.2.

Genes annotated directly (1):
- NDUFA6 (NADH:ubiquinone oxidoreductase subunit A6): IAGP from ClinVar; IAGP from OMIM; IAGP from ClinVar PMID:25741868; 2 more

Identifier: DOID:0112097
Synonyms: MC1DN33
Parent terms: is a autosomal recessive disease; is a nuclear type mitochondrial complex I deficiency
